Organism: Schizosaccharomyces pombe
Source: Gene Ontology annotations
Aspect: molecular function
Evidence codes: IDA direct assay

Genes annotated directly (1):
- slx1: enables, IDA PMID:14528010

Shown not to apply (1):
- ctp1: enables, IDA PMID:33836577

GO term: double-stranded DNA endonuclease activity
Catalysis of the hydrolysis of ester linkages within a double-stranded DNA molecule by creating internal breaks.
Identifier: GO:1990238
Synonyms: double-stranded DNA endodeoxyribonuclease activity
Parent terms: is a DNA endonuclease activity; is a hydrolase activity, acting on ester bonds
Child terms with annotated genes: ds/ssDNA junction-specific dsDNA endonuclease activity (1)
